Relations of Homo sapiens APC in MSigDB transcription factor motif sets, through Pathway Commons

APC has its expression controlled by BPTF; CEBPA; CEBPB; FOXA1; FOXO4; HNF4A.